Organism: Macaca mulatta
Source: Gene Ontology annotations
Aspect: molecular function
Evidence codes: IBA biological aspect of ancestor; IEA electronic annotation

Genes annotated directly (1):
- CH25H: enables, IBA; IEA

GO term: cholesterol 25-hydroxylase activity
Catalysis of the reaction: AH2 + cholesterol + O2 = 25-hydroxycholesterol + A + H2O.
Identifier: GO:0001567
Parent terms: is a steroid hydroxylase activity; is a oxidoreductase activity, acting on paired donors, with incorporation or reduction of molecular oxygen
